# polyol biosynthetic process

Organism: Dictyostelium discoideum
Source: Gene Ontology annotations
Aspect: biological process
Evidence codes: IEA electronic annotation

The chemical reactions and pathways resulting in the formation of a polyol, any alcohol containing three or more hydroxyl groups attached to saturated carbon atoms.

Genes annotated directly (1):
- DDB_G0284617 (hypothetical protein): involved in, IEA

Further genes annotated to more specific terms (22):
- dcd2A (acid ceramidase)
- dcd2B (neutral/alkaline nonlysosomal ceramidase family protein)
- DDB_G0271760 (hypothetical protein)
- DDB_G0278993 (hypothetical protein)
- DDB_G0281737 (hypothetical protein)
- DDB_G0283863 (hypothetical protein)
- DDB_G0286755 (dihydrofolate reductase)
- DDB_G0288351 (hypothetical protein)
- gchA (GTP cyclohydrolase I)
- I6KA (inositol phosphate kinase)
- impa1 (inositol monophosphatase)
- ino1 (inositol-3-phosphate synthase)
- pcbd (pterin-4-alpha-carbinolamine dehydratase)
- plc (phosphoinositide-specific phospholipase C)
- ptsA (6-pyruvoyltetrahydropterin synthase)
- qdpr (dihydropteridine reductase)
- sgkA (sphingosine kinase)
- sgkB (sphingosine kinase)
- sgkC (sphingosine kinase related protein)
- sptA (serine C-palmitoyltransferase subunit)
- sptB (serine C-palmitoyltransferase subunit)
- sr (sepiapterin reductase)

Identifier: GO:0046173
Synonyms: polyhydric alcohol biosynthetic process; polyol anabolism; polyol biosynthesis; polyol formation; polyol synthesis
Parent terms: is a polyol metabolic process; is a alcohol biosynthetic process
Child terms with annotated genes: inositol biosynthetic process (2); inositol phosphate biosynthetic process (6); diol biosynthetic process (14)
